GO term: positive regulation of execution phase of apoptosis
Species: Rattus norvegicus
Database: Gene Ontology annotations
Description: Any process that activates or increases the frequency, rate or extent of execution phase of apoptosis.
Identifier: GO:1900119
Synonyms: up regulation of execution phase of apoptosis; up-regulation of execution phase of apoptosis; upregulation of execution phase of apoptosis
Parent terms: is a positive regulation of apoptotic process; is a regulation of execution phase of apoptosis
Regulates: positively regulates execution phase of apoptosis
Aspect: biological process
Evidence codes: IDA direct assay; IEA electronic annotation; IMP mutant phenotype; ISO sequence orthology; ISS sequence or structural similarity

Genes annotated directly (6):
- AABR07054614.1: involved in, IEA
- Htr2a (5-hydroxytryptamine receptor 2A): involved in, IDA PMID:24997405
- Sirt2 (sirtuin 2): involved in, ISS; ISO
- Ptgis (prostaglandin I2 synthase): involved in, ISS; ISO
- Bok (BCL2 family apoptosis regulator BOK): involved in, ISS; IEA; ISO
- Rbm10 (RNA binding motif protein 10): involved in, IMP PMID:19508861

Genes annotated directly: involved in, ISO (7):
- Tp53bp2 (tumor protein p53 binding protein, 2)
- Tnfrsf1a (TNF receptor superfamily member 1A)
- Dlc1 (DLC1 Rho GTPase activating protein)
- Ndufa13 (NADH:ubiquinone oxidoreductase subunit A13)
- Hspd1 (heat shock protein family D (Hsp60) member 1)
- Tp53 (tumor protein p53)
- Cxcr3 (C-X-C motif chemokine receptor 3)

Genes annotated directly: involved in, IEA; ISO (7):
Casp8 Casp9 Fadd Fap Htra2 Ripk1 Zc3h12a
